Gene list: S1P2 pathway
Species: Homo sapiens
Database: Harmonizome dataset PID Pathways
Link: http://public.ndexbio.org/#/network/7796a240-6195-11e5-8ac5-06603eb7f303
Set type: pathway
Association: protein-pathway associations from curated pathways
Measurement: association by literature curation

Genes (24):
CDH5, ELK1, FOS, GNA11, GNA12, GNA13, GNA14, GNA15, GNAI1, GNAI2, GNAI3, GNAO1, GNAQ, GNAZ, IRS1, JUN, MAPK1, MAPK14, MAPK3, MAPK8, PAK1, RAC1, RHOA, S1PR2
